Organism: Homo sapiens
Source: DisGeNET, curated associations
Class: Pathologic Function

Associated genes (13):
- CACNA1S (calcium voltage-gated channel subunit alpha1 S): score 0.30; CTD; 1 papers
- IGF1R (insulin like growth factor 1 receptor): score 0.30; CTD; 1 papers
- MAPT (microtubule associated protein tau): score 0.30; CTD; 1 papers
- MECP2 (methyl-CpG binding protein 2): score 0.30; CTD; 1 papers
- OPRM1 (opioid receptor mu 1): score 0.30; CTD; 1 papers
- PDYN (prodynorphin): score 0.30; CTD; 1 papers
- PLAT (plasminogen activator, tissue type): score 0.30; CTD; 1 papers
- TBCD (tubulin folding cofactor D): score 0.30; CTD; 1 papers
- TRH (thyrotropin releasing hormone): score 0.30; CTD; 2 papers
- SLC23A1 (solute carrier family 23 member 1): score 0.30; CTD; 1 papers
- FBLN5 (fibulin 5): score 0.30; CTD; 1 papers
- IFT80 (intraflagellar transport 80): score 0.30; CTD; 1 papers
- MGME1 (mitochondrial genome maintenance exonuclease 1): score 0.30; CTD; 1 papers

Disease: Respiratory Depression
UMLS: C0235063
